Organism: Homo sapiens
Source: GeneSigDB
Tissue: Colon
Study organism: Human
Platform: Custom cDNA Array
Source paper: PMID 17210682, Table2b1

Genes (58):
- CSNK2A1 (casein kinase 2 alpha 1)
- ADAR (adenosine deaminase RNA specific)
- FABP7 (fatty acid binding protein 7)
- L1CAM (L1 cell adhesion molecule)
- NLK (nemo like kinase)
- BCL2 (BCL2 apoptosis regulator)
- CASP3 (caspase 3)
- CCN4 (cellular communication network factor 4)
- RELA (RELA proto-oncogene, NF-kB subunit)
- PLAU (plasminogen activator, urokinase)
- FZD1 (frizzled class receptor 1)
- TIMP3 (TIMP metallopeptidase inhibitor 3)
- CDKN1A (cyclin dependent kinase inhibitor 1A)
- ETV4 (ETS variant transcription factor 4)
- CTNNB1 (catenin beta 1)
- EPHB4 (EPH receptor B4)
- CDKN1B (cyclin dependent kinase inhibitor 1B)
- ENOSF1 (enolase superfamily member 1)
- WIF1 (Wnt inhibitory factor 1)
- AXIN2 (axin 2)
- MED12L (mediator complex subunit 12L)
- SRC (SRC proto-oncogene, non-receptor tyrosine kinase)
- MKI67 (marker of proliferation Ki-67)
- FRAT1 (FRAT regulator of Wnt signaling pathway 1)
- ERBB2 (erb-b2 receptor tyrosine kinase 2)
- ENG (endoglin)
- MLH1 (mutL homolog 1)
- HSF1 (heat shock transcription factor 1)
- SMAD4 (SMAD family member 4)
- PTGS2 (prostaglandin-endoperoxide synthase 2)
- MYC (MYC proto-oncogene, bHLH transcription factor)
- AXIN1 (axin 1)
- HNF4A (hepatocyte nuclear factor 4 alpha)
- MYCN (MYCN proto-oncogene, bHLH transcription factor)
- CCND1 (cyclin D1)
- TGFBI (transforming growth factor beta induced)
- MMP1 (matrix metallopeptidase 1)
- SERPINE1 (serpin family E member 1)
- RUNX3 (RUNX family transcription factor 3)
- PTEN (phosphatase and tensin homolog)
- SNAI1 (snail family transcriptional repressor 1)
- DLX4 (distal-less homeobox 4)
- EPHB2 (EPH receptor B2)
- APC (APC regulator of Wnt signaling pathway)
- LOX (lysyl oxidase)
- TGFBR1 (transforming growth factor beta receptor 1)
- XRCC6 (X-ray repair cross complementing 6)
- CDH1 (cadherin 1)
- SLC34A1 (solute carrier family 34 member 1)
- SFRP1 (secreted frizzled related protein 1)
- TAB1 (TGF-beta activated kinase 1 (MAP3K7) binding protein 1)
- STAT5A (signal transducer and activator of transcription 5A)
- EGFR (epidermal growth factor receptor)
- SNAI2 (snail family transcriptional repressor 2)
- TACSTD2 (tumor associated calcium signal transducer 2)
- DPYD (dihydropyrimidine dehydrogenase)
- IGF2R (insulin like growth factor 2 receptor)
- MSH6 (mutS homolog 6)

Signature: Colon_Grade07_101genes
Table 2b. Expression ratio for genes reported to be effected in human colorectal cancer
